Organism: Drosophila melanogaster
Source: Gene Ontology annotations
Aspect: molecular function
Evidence codes: ISS sequence or structural similarity

Genes annotated directly (2):
- CG10184 (uncharacterized protein): enables, ISS
- Shmt (Serine hydroxymethyl transferase): enables, ISS

GO term: hydroxytrimethyllysine aldolase activity
Catalysis of the reaction: (3S)-3-hydroxy-N(6),N(6),N(6)-trimethyl-L-lysine = 4-(trimethylamino)butanal + glycine.
Identifier: GO:0120567
Synonyms: HTMLA
Parent terms: is a aldehyde-lyase activity
